Organism: Homo sapiens
Source: Harmonizome dataset HMDB Metabolites of Enzymes
Set type: metabolite
Association: protein-metabolite associations by manual literature curation
Measurement: association by literature curation

Genes (34):
APOA1, APOA4, APOA5, APOB, APOC3, APOE, CD36, CEL, CES1, CETP, CPT1A, CPT1B, CPT2, DGAT1, DGAT2, LIPA, LIPC, LIPE, LIPF, LIPG, LPL, MGLL, MOGAT1, MOGAT2, MOGAT3,
MTTP, P4HB, PLB1, PNLIP, PNLIPRP1, PNLIPRP2, PNPLA3, PNPLA4, SLC27A1

Gene set: TG(18:3(9Z,12Z,15Z)/o-18:0/20:5(5Z,8Z,11Z,14Z,17Z))
Link: http://www.hmdb.ca/metabolites/HMDB55354
